# Gitelman syndrome ORPHA:358

Organism: Homo sapiens
Source: Enrichr library Orphanet Augmented 2021
Set type: genes associated with a disease
Resource: http://www.orphadata.org/

Genes (102):
- ALPI (alkaline phosphatase, intestinal)
- SLC4A9 (solute carrier family 4 member 9)
- COL26A1 (collagen type XXVI alpha 1 chain)
- TEKT2 (tektin 2)
- PAX2 (paired box 2)
- AQP6 (aquaporin 6)
- FOLR1 (folate receptor alpha)
- OTX2 (orthodenticle homeobox 2)
- RPS24P17 (ribosomal protein S24 pseudogene 17)
- MIOX (myo-inositol oxygenase)
- MAPK15 (mitogen-activated protein kinase 15)
- OGDHL (oxoglutarate dehydrogenase L)
- ALPG (alkaline phosphatase, germ cell)
- TMEM52B (transmembrane protein 52B)
- HPD (4-hydroxyphenylpyruvate dioxygenase)
- ESRRB (estrogen related receptor beta)
- INSRR (insulin receptor related receptor)
- NPHS1 (NPHS1 adhesion molecule, nephrin)
- POU5F1 (POU class 5 homeobox 1)
- SLC16A12 (solute carrier family 16 member 12)
- ROR2 (ROR family WNT receptor 2)
- NPHS2 (NPHS2 stomatin family member, podocin)
- GPRC6A (G protein-coupled receptor class C group 6 member A)
- SLC12A3 (solute carrier family 12 member 3)
- PRSS56 (serine protease 56)
- SLC6A18 (solute carrier family 6 member 18)
- CDHR4 (cadherin related family member 4)
- CYP11A1 (cytochrome P450 family 11 subfamily A member 1)
- SLC22A12 (solute carrier family 22 member 12)
- FXYD4 (FXYD domain containing ion transport regulator 4)
- RNF183 (ring finger protein 183)
- SLC22A8 (solute carrier family 22 member 8)
- SPATA31A3 (SPATA31 subfamily A member 3)
- SALL4 (spalt like transcription factor 4)
- UMOD (uromodulin)
- SCN4A (sodium voltage-gated channel alpha subunit 4)
- CASP9 (caspase 9)
- CCDC187 (coiled-coil domain containing 187)
- CDH16 (cadherin 16)
- LAMC3 (laminin subunit gamma 3)
- NR6A1 (nuclear receptor subfamily 6 group A member 1)
- ATP6V0A4 (ATPase H+ transporting V0 subunit a4)
- RBPMS2 (RNA binding protein, mRNA processing factor 2)
- STRA6 (signaling receptor and transporter of retinol STRA6)
- TEX36 (testis expressed 36)
- OTOG (otogelin)
- TLX3 (T cell leukemia homeobox 3)
- SMTNL2 (smoothelin like 2)
- PHYHD1 (phytanoyl-CoA dioxygenase domain containing 1)
- SVOPL (SVOP like)
- MAP3K15 (mitogen-activated protein kinase kinase kinase 15)
- ART5 (ADP-ribosyltransferase 5)
- RPRM (reprimo, TP53 dependent G2 arrest mediator homolog)
- CLDN19 (claudin 19)
- GATA5 (GATA binding protein 5)
- MARCHF10 (membrane associated ring-CH-type finger 10)
- SLC12A1 (solute carrier family 12 member 1)
- LIN28A (lin-28 RNA binding posttranscriptional regulator A)
- AMHR2 (anti-Mullerian hormone receptor type 2)
- CLCNKA (chloride voltage-gated channel Ka)
- FOXI2 (forkhead box I2)
- CLDN6 (claudin 6)
- MUC16 (mucin 16, cell surface associated)
- TNNC1 (troponin C1, slow skeletal and cardiac type)
- KLHDC7A (kelch domain containing 7A)
- SLC22A2 (solute carrier family 22 member 2)
- BSND (barttin CLCNK type accessory subunit beta)
- ALPP (alkaline phosphatase, placental)
- ECEL1 (endothelin converting enzyme like 1)
- CT47A12 (cancer/testis antigen family 47 member A12)
- PTH1R (parathyroid hormone 1 receptor)
- VIPR2 (vasoactive intestinal peptide receptor 2)
- MAPK4 (mitogen-activated protein kinase 4)
- PRSS45P (serine protease 45, pseudogene)
- IGF2BP1 (insulin like growth factor 2 mRNA binding protein 1)
- LEFTY2 (left-right determination factor 2)
- GUCY2EP (guanylate cyclase 2E, pseudogene)
- NYX (nyctalopin)
- ATP6V1G3 (ATPase H+ transporting V1 subunit G3)
- PRSS50 (serine protease 50)
- AQP2 (aquaporin 2)
- SLC13A1 (solute carrier family 13 member 1)
- FBN3 (fibrillin 3)
- MSLN (mesothelin)
- PRR35 (proline rich 35)
- FOXN4 (forkhead box N4)
- TNNI3 (troponin I3, cardiac type)
- DPPA2 (developmental pluripotency associated 2)
- GFY (golgi associated olfactory signaling regulator)
- TRABD2B (TraB domain containing 2B)
- CLCNKB (chloride voltage-gated channel Kb)
- CCDC33 (coiled-coil domain containing 33)
- USH1C (USH1 protein network component harmonin)
- PLEKHG4B (pleckstrin homology and RhoGEF domain containing G4B)
- KCNJ12 (potassium inwardly rectifying channel subfamily J member 12)
- TMEM207 (transmembrane protein 207)
- INPP5J (inositol polyphosphate-5-phosphatase J)
- LRP2 (LDL receptor related protein 2)
- DUSP9 (dual specificity phosphatase 9)
- TMEM174 (transmembrane protein 174)
- CALB1 (calbindin 1)
- SLC22A6 (solute carrier family 22 member 6)
